Organism: Gallus gallus
Source: Gene Ontology annotations
Aspect: biological process
Evidence codes: IEA electronic annotation

Genes annotated directly (1):
- SOX1 (SRY-box 1): involved in, IEA

GO term: interneuron migration
The orderly movement of an interneuron from one site to another.
Identifier: GO:1904936
Synonyms: inter neuron migration; inter-neuron migration
Parent terms: is a neuron migration
